# Lipomyelomeningocele

Organism: Homo sapiens
Source: Human Phenotype Ontology gene annotations

A type of spinal dysraphism presenting as a subcutaneous fatty mass, that is, a spinal defect associated with lipomatous tissue, and covered by skin. The most usual location for lipomyelomeningocele is at the gluteal cleft.

Genes with this phenotype in their diseases (2):
- HNRNPK (heterogeneous nuclear ribonucleoprotein K): Au-Kline syndrome (OMIM:616580, 1/2)
- SMO (smoothened, frizzled class receptor): Curry-Jones syndrome (OMIM:601707, 1/10)

Identifier: HP:0025480
Parent terms: is a Closed neural tube defect
